# CENP-A containing chromatin assembly (GO:0034080)

Organism: Mus musculus
Source: miEAA, GO Annotations indirect mature

microRNAs (16):
mmu-miR-129-5p, mmu-miR-1b-5p, mmu-miR-297b-3p, mmu-miR-3066-5p, mmu-miR-450b-5p, mmu-miR-453, mmu-miR-466a-3p, mmu-miR-466b-3p, mmu-miR-466c-3p, mmu-miR-466d-3p, mmu-miR-466e-3p, mmu-miR-466m-3p, mmu-miR-466o-3p, mmu-miR-466p-3p, mmu-miR-467g, mmu-miR-541-5p
